Set: Adhesion Of Lung
Species: Homo sapiens
Database: Harmonizome dataset DisGeNET Gene-Disease Associations
Link: https://www.disgenet.org/browser/0/1/0/C0264544
Set type: disease
Association: gene-disease associations curated from genetic association studies
Measurement: genetic association by data aggregation from genome-wide association and other genetic association studies

Genes (7):
TGFB1, SRA1, ICAM1, HOXC10, IGSF10, GSTA1, FN1
